# pkd

Organism: Homo sapiens
Source: Harmonizome dataset GeneRIF Biological Term Annotations
Set type: biological term
Association: gene-biological term associations from literature-supported statements describing functions of genes
Measurement: association by literature curation

Genes (48):
ARFIP1, ARFIP2, ATP7B, CACNA1C, CAMK2D, CERT1, CFL1, DAPK1, DGKZ, GNA15, GNB1, GNG2, GPNMB, HDAC5, HNF1B, HP, HSPB1, HSPB2, INSR, ITGAV, MAP3K5, MAP4K1, MAPK14, MAPK8, MMP14,
NTS, OSBP, PAK4, PIK3C3, PKD1, PKD2, PLCB3, PLD1, PMEL, PRKCA, PRKCD, PRKCH, PRKD1, PRKD2, PRKD3, PRRT2, PTGS2, PTRH2, RIN1, SPHK2, SSH1, TLR5, TNF
